excitatory postsynaptic potential
Bos taurus, Gene Ontology annotations

A process that leads to a temporary increase in postsynaptic potential due to the flow of positively charged ions into the postsynaptic cell. The flow of ions that causes an EPSP is an excitatory postsynaptic current (EPSC) and makes it easier for the neuron to fire an action potential.

Identifier: GO:0060079
Synonyms: regulation of excitatory post-synaptic membrane potential
Parent terms: is a regulation of postsynaptic membrane potential; part of chemical synaptic transmission, postsynaptic
Aspect: biological process
Evidence codes: IBA biological aspect of ancestor; IEA electronic annotation

Genes annotated directly: involved in, IEA (32):
- CHRNE (cholinergic receptor nicotinic epsilon subunit)
- CHRNA1 (cholinergic receptor nicotinic alpha 1 subunit)
- P2RX2 (purinergic receptor P2X 2)
- CHRNA5 (cholinergic receptor nicotinic alpha 5 subunit)
- CHRNB3 (cholinergic receptor nicotinic beta 3 subunit)
- GLRA1 (glycine receptor alpha 1)
- CHRNG (cholinergic receptor nicotinic gamma subunit)
- LOC112441549 (neuronal acetylcholine receptor subunit alpha-10)
- MPP2 (MAGUK p55 scaffold protein 2)
- CHRNA7 (cholinergic receptor, nicotinic, alpha 7)
- CHRNB2 (cholinergic receptor nicotinic beta 2 subunit)
- ITGAE (integrin subunit alpha E)
- CHRNB1 (cholinergic receptor nicotinic beta 1 subunit)
- P2RX7 (purinergic receptor P2X 7)
- GLRB (glycine receptor beta)
- P2RX3 (purinergic receptor P2X 3)
- CHRNA3 (cholinergic receptor nicotinic alpha 3 subunit)
- CHRNA9 (cholinergic receptor nicotinic alpha 9 subunit)
- CHRNA6 (cholinergic receptor nicotinic alpha 6 subunit)
- SLC17A7 (solute carrier family 17 member 7)
- GLRA4 (glycine receptor alpha 4)
- CHRNB4 (cholinergic receptor nicotinic beta 4 subunit)
- GLRA3 (glycine receptor alpha 3)
- P2RX6 (purinergic receptor P2X 6)
- LRRK2 (leucine rich repeat kinase 2)
- CHRND (cholinergic receptor nicotinic delta subunit)
- P2RX1 (purinergic receptor P2X 1)
- CHRNA10 (cholinergic receptor nicotinic alpha 10 subunit)
- P2RX4 (purinergic receptor P2X 4)
- CHRNA4 (cholinergic receptor nicotinic alpha 4 subunit)
- CHRNA2 (cholinergic receptor nicotinic alpha 2 subunit)
- NPAS4 (neuronal PAS domain protein 4)

Genes annotated directly: involved in, IBA (4):
GRIN2B GRIN2C GRIN2D NPFF
